GO term: spore wall
Species: Saccharomyces cerevisiae S288C
Database: Gene Ontology annotations
Description: The specialized envelope lying outside the cell membrane of a spore.
Identifier: GO:0031160
Synonyms: spore coat
Parent terms: is a cell wall
Child terms with annotated genes: ascospore wall (14)
Aspect: cellular component
Evidence codes: EXP inferred from experiment; IEA electronic annotation; NAS non-traceable author statement

Genes annotated directly (5):
- RHO1 (Rho family GTPase RHO1): located in, NAS PMID:17158736
- LDS1 (Lds1p): located in, EXP PMID:23966878; IEA
- RRT8 (Rrt8p): located in, EXP PMID:23966878; IEA
- LDS2 (Lds2p): located in, EXP PMID:23966878; IEA
- FKS3 (putative 1,3-beta-D-glucan synthase): located in, NAS PMID:17158736

Genes annotated directly: located in, IEA (5):
CRR1, OSW1, RRT12, SPR2, SSP2

Complexes and other annotated entities (1):
- 1,3-beta-D-glucan synthase complex, FKS3-RHO1 variant: located in, NAS PMID:17158736

Further genes annotated to more specific terms (8):
- CDC10 (septin CDC10)
- CDC11 (septin CDC11)
- CDC12 (septin CDC12)
- CDC3 (septin CDC3)
- SHS1 (septin SHS1)
- SPR1 (glucan 1,3-beta-glucosidase)
- SPR28 (septin SPR28)
- SPR3 (septin SPR3)
